HLTF
Homo sapiens, miEAA, NPInter mature

microRNAs (112):
hsa-miR-103a-2-5p, hsa-miR-1184, hsa-miR-1226-3p, hsa-miR-1237-3p, hsa-miR-1244, hsa-miR-125b-2-3p, hsa-miR-1270, hsa-miR-1290, hsa-miR-137-3p, hsa-miR-138-1-3p, hsa-miR-138-2-3p, hsa-miR-142-3p, hsa-miR-144-3p, hsa-miR-145-3p, hsa-miR-155-3p, hsa-miR-15b-3p, hsa-miR-16-2-3p, hsa-miR-181a-3p, hsa-miR-181b-5p, hsa-miR-181c-3p, hsa-miR-181d-5p, hsa-miR-183-3p, hsa-miR-186-3p, hsa-miR-188-3p, hsa-miR-18a-3p,
hsa-miR-195-3p, hsa-miR-203a-3p, hsa-miR-216a-3p, hsa-miR-219a-1-3p, hsa-miR-219a-2-3p, hsa-miR-22-3p, hsa-miR-27a-3p, hsa-miR-27b-3p, hsa-miR-299-3p, hsa-miR-29a-3p, hsa-miR-29b-1-5p, hsa-miR-3065-3p, hsa-miR-3117-3p, hsa-miR-3133, hsa-miR-3144-3p, hsa-miR-3159, hsa-miR-3163, hsa-miR-3169, hsa-miR-3182, hsa-miR-32-3p, hsa-miR-335-3p, hsa-miR-338-3p, hsa-miR-340-3p, hsa-miR-374b-3p, hsa-miR-4262,
hsa-miR-4263, hsa-miR-4272, hsa-miR-4274, hsa-miR-4277, hsa-miR-4282, hsa-miR-4328, hsa-miR-448, hsa-miR-485-3p, hsa-miR-488-3p, hsa-miR-494-3p, hsa-miR-495-3p, hsa-miR-497-3p, hsa-miR-511-5p, hsa-miR-513a-3p, hsa-miR-513b-5p, hsa-miR-518d-3p, hsa-miR-518e-3p, hsa-miR-518f-3p, hsa-miR-5195-3p, hsa-miR-519a-3p, hsa-miR-519b-3p, hsa-miR-519c-3p, hsa-miR-520c-3p, hsa-miR-522-3p, hsa-miR-523-3p,
hsa-miR-526a-5p, hsa-miR-532-3p, hsa-miR-541-3p, hsa-miR-543, hsa-miR-544a, hsa-miR-545-3p, hsa-miR-548a-5p, hsa-miR-548b-3p, hsa-miR-548c-3p, hsa-miR-548d-3p, hsa-miR-548h-5p, hsa-miR-548i, hsa-miR-548j-5p, hsa-miR-548k, hsa-miR-548l, hsa-miR-548n, hsa-miR-548t-5p, hsa-miR-548w, hsa-miR-551b-3p, hsa-miR-559, hsa-miR-5590-3p, hsa-miR-576-3p, hsa-miR-579-3p, hsa-miR-587, hsa-miR-589-3p,
hsa-miR-590-3p, hsa-miR-607, hsa-miR-620, hsa-miR-630, hsa-miR-654-3p, hsa-miR-655-3p, hsa-miR-665, hsa-miR-6884-5p, hsa-miR-7-1-3p, hsa-miR-7-2-3p, hsa-miR-875-3p, hsa-miR-889-3p
